Organism: Homo sapiens
Source: TFLink, small- and large-scale evidence (part 2 of 4)

Targets, continued:
EHHADH, EHMT1, EHMT2, EI24, EID1, EID2B, EID3, EIF1, EIF1AD, EIF1AX, EIF1AY, EIF1B, EIF2A, EIF2AK1, EIF2AK2, EIF2AK3, EIF2AK4, EIF2B1, EIF2B2, EIF2B3, EIF2B4, EIF2B5, EIF2D, EIF2S1, EIF2S2,
EIF2S3, EIF3A, EIF3B, EIF3D, EIF3E, EIF3F, EIF3G, EIF3H, EIF3J, EIF3K, EIF3L, EIF3M, EIF4A1, EIF4A2, EIF4A3, EIF4B, EIF4E, EIF4E1B, EIF4E2, EIF4E3, EIF4EBP1, EIF4EBP2, EIF4EBP3, EIF4ENIF1, EIF4G1,
EIF4G2, EIF4G3, EIF4H, EIF5, EIF5A, EIF5A2, EIF5B, EIF6, EIPR1, ELAC1, ELAC2, ELAPOR1, ELAPOR2, ELAVL1, ELAVL2, ELAVL3, ELAVL4, ELF1, ELF2, ELF3, ELF4, ELK1, ELK3, ELK4, ELL,
ELL2, ELL3, ELMO1, ELMO3, ELMOD3, ELOB, ELOC, ELOF1, ELOVL1, ELOVL5, ELOVL6, ELOVL7, ELP1, ELP2, ELP3, ELP4, ELP5, ELP6, ELSPBP1, EMC1, EMC10, EMC2, EMC3, EMC4, EMC6,
EMC7, EMC8, EMC9, EMD, EME1, EME2, EMG1, EMILIN2, EML1, EML2, EML3, EML5, EML6, EMP1, EMP3, EMSY, EN1, ENAH, ENC1, ENDOG, ENHO, ENKD1, ENKUR, ENO1, ENO3,
ENO4, ENOPH1, ENOSF1, ENOX2, ENPEP, ENPP1, ENPP2, ENPP3, ENPP4, ENPP7, ENSA, ENTPD2, ENTPD4, ENTPD6, ENTR1, ENTREP1, ENTREP3, ENY2, EOGT, EOLA1, EOLA2, EOMES, EP300, EP400, EP400P1,
EPB41, EPB41L1, EPB41L2, EPB41L3, EPB41L4B, EPB41L5, EPC1, EPC2, EPCAM, EPDR1, EPG5, EPHA1, EPHA2, EPHA3, EPHA4, EPHA5, EPHA6, EPHA7, EPHB1, EPHB3, EPHB4, EPHX1, EPHX2, EPM2A, EPM2AIP1,
EPN1, EPN3, EPOP, EPOR, EPRS1, EPS15, EPS15L1, EPS8, EPS8L3, EPSTI1, EQTN, ERAL1, ERAP1, ERAP2, ERBB2, ERBB3, ERBIN, ERC1, ERC2, ERCC1, ERCC3, ERCC4, ERCC5, ERCC6, ERCC6L2,
ERCC8, EREG, ERF, ERG28, ERGIC1, ERGIC2, ERGIC3, ERH, ERI1, ERI2, ERI3, ERICH3, ERICH6, ERICH6B, ERLEC1, ERLIN1, ERLIN2, ERLN, ERMAP, ERMARD, ERMN, ERMP1, ERN2, ERP29, ERP44,
ERRFI1, ERV3-1, ERVK3-1, ESAM, ESCO1, ESCO2, ESD, ESF1, ESPL1, ESPNL, ESR2, ESRP1, ESRRA, ESS2, ESYT1, ESYT2, ESYT3, ETAA1, ETF1, ETFA, ETFBKMT, ETFDH, ETFRF1, ETHE1, ETNK1,
ETS1, ETS2, ETV1, ETV2, ETV4, ETV5, ETV6, EVA1B, EVA1C, EVI2A, EVI2B, EVI5, EVI5L, EVL, EVPL, EWSR1, EXD1, EXD2, EXD3, EXO1, EXOC1L, EXOC2, EXOC3, EXOC3L1, EXOC4,
EXOC5, EXOC6B, EXOC7, EXOC8, EXOG, EXOSC1, EXOSC10, EXOSC2, EXOSC3, EXOSC4, EXOSC5, EXOSC6, EXOSC7, EXOSC8, EXOSC9, EXT1, EXT2, EXTL2, EXTL3, EYA1, EYA3, EYS, EZH1, EZH2, EZR,
F11, F11R, F12, F2RL1, F2RL3, F3, FAABTP, FAAH, FAAP20, FABP3, FABP5, FABP7, FADD, FADS1, FADS2, FADS3, FAF1, FAF2, FAHD1, FAHD2A, FAIM2, FAM106A, FAM107B, FAM110C, FAM111A,
FAM111B, FAM114A2, FAM117A, FAM117B, FAM120B, FAM120C, FAM124B, FAM131A, FAM133B, FAM135A, FAM13A, FAM13B, FAM13C, FAM149A, FAM149B1, FAM151B, FAM156A, FAM161A, FAM161B, FAM162A, FAM167A, FAM168A, FAM169A, FAM170A, FAM171B,
FAM174A, FAM174B, FAM174C, FAM177A1, FAM177B, FAM180A, FAM181B, FAM184A, FAM185A, FAM186A, FAM186B, FAM187A, FAM187B, FAM193A, FAM193B, FAM194C, FAM199X, FAM204A, FAM20B, FAM216A, FAM219B, FAM220A, FAM222A, FAM222B, FAM227A,
FAM227B, FAM228B, FAM229B, FAM234A, FAM24B, FAM32A, FAM3A, FAM3C, FAM43A, FAM47E, FAM50B, FAM53B, FAM53C, FAM76A, FAM76B, FAM78B, FAM81A, FAM89A, FAM89B, FAM8A1, FAM9B, FAN1, FANCA, FANCC, FANCD2,
FANCE, FANCG, FANCI, FANCL, FANCM, FANK1, FAR2, FARP1, FARP2, FARS2, FARSA, FAS, FASLG, FASN, FASTK, FASTKD1, FASTKD2, FASTKD4, FASTKD5, FAT1, FAT3, FAU, FAXC, FAXDC2, FBF1,
FBH1, FBL, FBLIM1, FBLL1, FBLN7, FBP1, FBRS, FBXL12, FBXL13, FBXL14, FBXL17, FBXL18, FBXL19, FBXL20, FBXL3, FBXL4, FBXL5, FBXL7, FBXL9P, FBXO11, FBXO15, FBXO16, FBXO17, FBXO21, FBXO22,
FBXO24, FBXO25, FBXO28, FBXO3, FBXO30, FBXO31, FBXO33, FBXO34, FBXO36, FBXO38, FBXO39, FBXO40, FBXO41, FBXO42, FBXO45, FBXO46, FBXO48, FBXO5, FBXO6, FBXO7, FBXO8, FBXO9, FBXW11, FBXW2, FBXW5,
FBXW7, FBXW8, FBXW9, FCAMR, FCER2, FCF1, FCGRT, FCHO1, FCHO2, FCHSD1, FCHSD2, FCMR, FCN1, FCN3, FCRL4, FCRL5, FCRL6, FCRLA, FCRLB, FCSK, FDFT1, FDPS, FDX2, FDXACB1, FDXR,
FEM1A, FEM1B, FEN1, FER, FERMT1, FERMT2, FERMT3, FERRY3, FETUB, FEV, FEZ1, FEZ2, FEZF1, FFAR3, FGB, FGD2, FGD4, FGD6, FGF1, FGF11, FGF14, FGF19, FGF2, FGF21, FGF7,
FGF9, FGFR1, FGFR1OP2, FGFR2, FGFR3, FGFR4, FGGY, FGL1, FHDC1, FHIP1A, FHIP1B, FHOD3, FIBP, FICD, FIG4, FIGN, FIGNL1, FILIP1, FILIP1L, FIMP1, FIP1L1, FIRRM, FIS1, FITM2, FIZ1,
FJX1, FKBP10, FKBP11, FKBP14, FKBP15, FKBP1A, FKBP1B, FKBP2, FKBP3, FKBP4, FKBP5, FKBP8, FKBPL, FKSG49, FKSG54, FKSG59, FKTN, FLAD1, FLCN, FLI1, FLII, FLNA, FLNB, FLOT1, FLOT2,
FLRT2, FLRT3, FLT1, FLT3, FLT3LG, FLVCR1, FLVCR2, FLYWCH1, FMC1, FMN1, FMO2, FMO4, FMO5, FMR1, FMR1NB, FN1, FN3KRP, FNBP1L, FNBP4, FNDC10, FNDC11, FNDC3A, FNDC3B, FNDC5, FNDC8,
FNIP1, FNTA, FNTB, FOLH1, FOLR3, FOS, FOSB, FOSL1, FOSL2, FOXA1, FOXA2, FOXA3, FOXB1, FOXB2, FOXC1, FOXD1, FOXD2, FOXD3, FOXG1, FOXJ1, FOXJ2, FOXJ3, FOXK2, FOXL1, FOXN2,
FOXN3, FOXN4, FOXO1, FOXO3, FOXP1, FOXP2, FOXP4, FOXQ1, FOXRED1, FOXRED2, FPGS, FPGT, FRA10AC1, FRAS1, FRAT1, FRAT2, FREM1, FREM2, FREY1, FRG1, FRMD4A, FRMD4B, FRMD5, FRMD8, FRMPD3,
FRRS1, FRS2, FRS3, FRYL, FSAF1, FSBP, FSCB, FSCN1, FSD1L, FSD2, FSIP1, FSIP2, FST, FSTL3, FSTL5, FTCDNL1, FTH1, FTL, FTO, FTSJ1, FTSJ3, FUBP1, FUCA1, FUCA2, FUS,
FUT1, FUT4, FUT7, FUT8, FUT9, FUZ, FXN, FXR1, FXR2, FXYD2, FXYD3, FXYD5, FXYD6, FYB1, FYB2, FYCO1, FYN, FYRD1, FYTTD1, FZD1, FZD10, FZD2, FZD4, FZD5, FZD7,
FZD9, FZR1, G0S2, G2E3, G3BP1, G3BP2, G6PC3, G6PD, GAB1, GAB2, GABARAP, GABARAPL1, GABARAPL2, GABBR2, GABPA, GABPB1, GABPB2, GABRA3, GABRB2, GABRP, GAD1, GAD2, GADD45A, GADD45B, GADD45G,
GADL1, GAK, GALC, GALE, GALK2, GALM, GALNS, GALNT10, GALNT11, GALNT12, GALNT13, GALNT17, GALNT3, GALNT4, GALNT5, GALNT6, GALNTL5, GALR3, GALT, GAN, GANAB, GANC, GAP43, GAPDH, GAPDHS,
GAPVD1, GAR1, GAREM1, GAREM2, GARIN1B, GARIN5A, GARIN6, GARNL3, GARS1, GART, GAS1, GAS2, GAS2L3, GAS7, GATA2, GATA6, GATAD1, GATAD2A, GATAD2B, GATB, GATC, GATM, GBA1, GBA2, GBE1,
GBF1, GBP3, GBP4, GBP5, GBP6, GBX2, GCA, GCAT, GCC1, GCC2, GCDH, GCFC2, GCG, GCH1, GCHFR, GCLC, GCLM, GCM2, GCN1, GCNT7, GCSAM, GDAP1, GDAP1L1, GDAP2, GDE1,
GDF11, GDF15, GDF5, GDF9, GDI1, GDI2, GDPD1, GDPD2, GDPGP1, GEM, GEMIN2, GEMIN4, GEMIN5, GEMIN6, GEMIN7, GEMIN8, GEN1, GET1, GET3, GET4, GFER, GFI1, GFI1B, GFM1, GFM2,
GFOD1, GFOD2, GFRA1, GFY, GGA1, GGA2, GGA3, GGACT, GGCT, GGCX, GGH, GGN, GGNBP2, GGPS1, GGT1, GHDC, GHITM, GHRHR, GHRL, GID4, GID8, GIGYF1, GIGYF2, GIMAP2, GIN1,
GINM1, GINS1, GINS2, GINS3, GINS4, GIPC1, GIPC2, GIT1, GIT2, GJA1, GJB2, GJB4, GJB7, GJC1, GJC3, GJD3, GK, GK5, GLA, GLB1, GLB1L, GLB1L3, GLCCI1, GLCE, GLDC,
GLG1, GLI1, GLI2, GLI3, GLIPR1, GLIPR1L1, GLIPR2, GLIS1, GLIS2, GLMN, GLO1, GLOD4, GLRA1, GLRA3, GLRX3, GLRX5, GLS, GLT8D1, GLT8D2, GLTP, GLTPD2, GLUD1, GLUL, GLYATL2, GLYCTK,
GLYR1, GMEB1, GMFB, GMIP, GMNN, GMPPA, GMPPB, GMPR2, GMPS, GNA12, GNA13, GNAI2, GNAI3, GNAL, GNAQ, GNAS, GNAT1, GNB1, GNB1L, GNB2, GNB4, GNE, GNG13, GNG3, GNG4,
GNG5, GNG7, GNG8, GNGT2, GNL1, GNL2, GNL3, GNMT, GNPAT, GNPDA1, GNPDA2, GNPNAT1, GNPTG, GNS, GOLGA1, GOLGA2, GOLGA3, GOLGA5, GOLGA6L2, GOLGA6L7, GOLGA7, GOLGA8A, GOLGA8B, GOLGB1, GOLIM4,
GOLM1, GOLM2, GOLPH3, GOLPH3L, GOLT1A, GOLT1B, GON4L, GON7, GOPC, GORAB, GORASP1, GORASP2, GOSR1, GOSR2, GOT1, GOT2, GP6, GPAA1, GPALPP1, GPAM, GPANK1, GPATCH11, GPATCH2, GPATCH2L, GPATCH3,
GPATCH4, GPATCH8, GPBAR1, GPBP1, GPBP1L1, GPC4, GPC6, GPCPD1, GPD1, GPD1L, GPHN, GPHRA, GPHRB, GPI, GPKOW, GPM6A, GPM6B, GPN1, GPN2, GPN3, GPNMB, GPR107, GPR108, GPR132, GPR137,
GPR137B, GPR137C, GPR141, GPR146, GPR15, GPR152, GPR155, GPR157, GPR158, GPR160, GPR17, GPR171, GPR174, GPR176, GPR18, GPR180, GPR183, GPR19, GPR20, GPR21, GPR3, GPR33, GPR34, GPR35, GPR37,
GPR37L1, GPR42, GPR55, GPR6, GPR63, GPR75, GPR82, GPR88, GPRASP1, GPRASP3, GPRC5A, GPRC5B, GPRC5C, GPRIN2, GPS2, GPSM2, GPSM3, GPT2, GPX1, GPX4, GPX8, GRAMD1A, GRAMD1B, GRAMD1C, GRAMD2A,
GRAMD2B, GRAP2, GRB10, GRB14, GRB7, GREM2, GRHL2, GRHL3, GRHPR, GRIA3, GRIA4, GRID1, GRID2, GRIK4, GRIN1, GRIN2B, GRIN3B, GRIPAP1, GRK4, GRK6, GRM2, GRM3, GRM5, GRM8, GRN,
GRPEL1, GRPEL2, GRPR, GRSF1, GRWD1, GSAP, GSC, GSDMA, GSDMD, GSDME, GSE1, GSK3A, GSK3B, GSN, GSPT1, GSR, GSTA4, GSTCD, GSTK1, GSTM4, GSTO1, GSTO2, GSTP1, GSTZ1, GSX1,
GTF2A1, GTF2A2, GTF2B, GTF2E1, GTF2F1, GTF2F2, GTF2H1, GTF2H3, GTF2H4, GTF2H5, GTF2I, GTF3A, GTF3C1, GTF3C2, GTF3C3, GTF3C4, GTF3C5, GTF3C6, GTPBP1, GTPBP10, GTPBP2, GTPBP3, GTPBP4, GTPBP8, GTSE1,
GUCD1, GUCY1A1, GUCY1A2, GUCY2C, GUF1, GUK1, GULP1, GUSB, GVQW3, GXYLT1, GYG1, GYPB, GYS1, GZF1, H1-1, H1-10, H1-2, H1-3, H1-4, H1-5, H2AC11, H2AC12, H2AC14, H2AC18, H2AC20,
H2AC21, H2AC25, H2AC4, H2AC6, H2AC7, H2AJ, H2AX, H2AZ1, H2AZ2, H2BC11, H2BC12, H2BC13, H2BC14, H2BC15, H2BC17, H2BC18, H2BC21, H2BC26, H2BC3, H2BC4, H2BC5, H2BC9, H3-3A, H3C1, H3C15,
H4C1, H6PD, HAAO, HACD1, HACD2, HACD3, HACD4, HACE1, HACL1, HACL2, HADHA, HAGH, HAGHL, HAMP, HAND2, HAO2, HAPLN1, HAPLN3, HAPLN4, HAPSTR1, HARBI1, HARS1, HARS2, HAS2, HAS3,
HASPIN, HAT1, HAUS1, HAUS2, HAUS4, HAUS5, HAUS6, HAUS8, HAVCR2, HAX1, HBP1, HBQ1, HBS1L, HCAR3, HCCS, HCFC1, HCFC1R1, HCN3, HCN4, HDAC1, HDAC10, HDAC11, HDAC2, HDAC3, HDAC4,
HDAC5, HDAC6, HDAC7, HDAC9, HDDC2, HDGF, HDGFL3, HDHD2, HDHD3, HDLBP, HDX, HEATR1, HEATR3, HEATR5A, HEATR5B, HEBP1, HECA, HECTD1, HECTD2, HECTD3, HECTD4, HECW2, HEG1, HELB, HELQ,
HELT, HELZ, HELZ2, HEMK1, HEMK2, HENMT1, HEPACAM2, HEPH, HEPHL1, HERC1, HERC4, HERC5, HERPUD1, HERPUD2, HES1, HES4, HES7, HESX1, HEXA, HEXB, HEXD, HEXIM1, HEXIM2, HEY2, HEYL,
HFE, HFM1, HGD, HGFAC, HGH1, HGS, HHIP, HHLA2, HIBADH, HIBCH, HIC1, HIF1A, HIF1AN, HIF3A, HIGD1A, HIGD1B, HIGD2A, HIGD2B, HIKESHI, HILPDA, HINFP, HINT1, HINT2, HINT3, HIP1,
HIPK1, HIPK3, HIRA, HIRIP3, HIVEP1, HIVEP2, HIVEP3, HJURP, HJV, HK1, HK2, HLA-A, HLA-B, HLA-DMA, HLA-DMB, HLA-DQA1, HLA-DRA, HLA-DRB1, HLA-E, HLA-F, HLA-G, HLCS, HLF, HLTF, HLX,
HM13, HMBOX1, HMBS, HMCES, HMCN1, HMCN2, HMG20A, HMGA1, HMGA2, HMGB1, HMGB2, HMGB3, HMGB4, HMGCL, HMGCR, HMGCS1, HMGN1, HMGN2, HMGN3, HMGN4, HMGN5, HMGXB3, HMGXB4, HMMR, HMOX2,
HNF1A, HNF4A, HNF4G, HNMT, HNRNPA0, HNRNPA1, HNRNPA2B1, HNRNPA3, HNRNPAB, HNRNPC, HNRNPD, HNRNPDL, HNRNPF, HNRNPH1, HNRNPH2, HNRNPH3, HNRNPK, HNRNPL, HNRNPLL, HNRNPM, HNRNPR, HNRNPU, HNRNPUL1, HNRNPUL2, HNRNPUL2-BSCL2,
HOGA1, HOMER1, HOMER2, HOMER3, HOMEZ, HOOK2, HOOK3, HOPX, HOXA13, HOXA3, HOXA4, HOXA5, HOXA7, HOXA9, HOXB5, HOXB6, HOXB7, HOXB9, HOXC10, HOXC13, HOXC4, HOXC5, HOXC6, HOXC9, HOXD1,
HOXD12, HOXD9, HP, HP1BP3, HPCAL1, HPD, HPDL, HPF1, HPS3, HPS4, HPS5, HPS6, HPSE2, HPX, HRCT1, HRH1, HRK, HROB, HS1BP3, HS2ST1, HS3ST1, HS3ST2, HS3ST3A1, HSBP1, HSBP1L1,
HSCB, HSD11B1L, HSD17B1, HSD17B11, HSD17B12, HSD17B14, HSD17B2, HSD17B3, HSD17B4, HSD17B7, HSD17B8, HSD3B7, HSDL2, HSF1, HSF2, HSF2BP, HSP90AA1, HSP90AB1, HSP90B1, HSPA12A, HSPA13, HSPA14, HSPA1A, HSPA1B, HSPA1L,
HSPA2, HSPA4, HSPA4L, HSPA5, HSPA6, HSPA8, HSPA9, HSPB1, HSPB2, HSPB2-C11orf52, HSPB6, HSPBAP1, HSPBP1, HSPD1, HSPE1, HSPE1-MOB4, HSPG2, HSPH1, HTATIP2, HTATSF1, HTD2, HTR1A, HTR1B, HTR1E, HTR2C,
HTR3A, HTR3B, HTR3E, HTR5A, HTRA2, HTT, HUS1, HUWE1, HYAL2, HYAL3, HYCC1, HYCC2, HYDIN, HYI, HYKK, HYOU1, HYPK, IAH1, IARS1, IBA57, IBTK, ICA1, ICA1L, ICAM1, ICAM2,
ICAM4, ICAM5, ICE1, ICE2, ID1, ID2, ID3, ID4, IDE, IDH1, IDH2, IDH3A, IDH3B, IDH3G, IDI1, IDNK, IER2, IER3, IER5, IER5L, IFI16, IFI27L1, IFI27L2, IFI30, IFI35,
IFI6, IFIH1, IFIT1, IFIT3, IFITM2, IFITM3, IFITM5, IFNA14, IFNAR1, IFNB1, IFNG, IFNGR1, IFNLR1, IFRD1, IFRD2, IFT122, IFT140, IFT172, IFT20, IFT22, IFT25, IFT27, IFT38, IFT43, IFT46,
IFT52, IFT56, IFT57, IFT70A, IFT70B, IFT74, IFT80, IFT81, IFTAP, IGDCC4, IGF1, IGF1R, IGF2BP1, IGF2BP2, IGF2BP3, IGF2R, IGFBP1, IGFBP2, IGFBP3, IGFBP5, IGFL1, IGFL4, IGFLR1, IGHA1, IGHJ5,
IGHJ6, IGHMBP2, IGHV2-5, IGHV3-21, IGHV3-48, IGHV3-49, IGHV3-73, IGKC, IGKV1D-17, IGKV3D-20, IGKV4-1, IGSF21, IGSF3, IGSF8, IGSF9, IGSF9B, IK, IKBIP, IKBKB, IKBKE, IKZF2, IKZF3, IKZF4, IKZF5, IL10RA,
IL10RB, IL12A, IL15, IL15RA, IL16, IL17RA, IL17RB, IL17RC, IL17RD, IL18R1, IL18RAP, IL1R2, IL1RN, IL20, IL20RB, IL21R, IL22, IL23A, IL23R, IL2RA, IL2RB, IL32, IL34, IL3RA, IL40,
IL4I1, IL4R, IL5, IL5RA, IL6, IL6R, IL6ST, IL7R, IL9R, ILDR1, ILF2, ILF3, ILK, ILRUN, IMMP1L, IMMP2L, IMMT, IMP3, IMP4, IMPA1, IMPA2, IMPACT, IMPDH1, IMPDH2, INAFM1,
INAFM2, INCENP, ING1, ING2, ING3, ING4, ING5, INHA, INHBA, INHBE, INIP, INKA2, INO80, INO80B, INO80B-WBP1, INO80C, INO80D, INO80E, INPP1, INPP4A, INPP5A, INPP5B, INPP5D, INPP5F, INPP5J,
INPP5K, INPPL1, INS, INSC, INSIG1, INSIG2, INSM1, INSR, INSYN2B, INTS1, INTS10, INTS12, INTS13, INTS14, INTS15, INTS3, INTS4, INTS5, INTS6, INTS6L, INTS7, INTS9, INTU, INVS, IP6K1,
IP6K2, IPCEF1, IPMK, IPO11, IPO13, IPO4, IPO5, IPO7, IPO8, IPO9, IPPK, IQCB1, IQCC, IQCF3, IQCH, IQCM, IQGAP2, IQGAP3, IQSEC1, IQUB, IRAG2, IRAK1BP1, IRAK3, IRAK4, IREB2,
IRF1, IRF2, IRF2BP1, IRF2BP2, IRF2BPL, IRF3, IRF4, IRF6, IRF7, IRF8, IRF9, IRGQ, IRS1, IRS4, IRX2, IRX2-DT, IRX3, IRX4, IRX5, IRX6, ISCA1, ISCA2, ISCU, ISG15, ISG20,
ISG20L2, ISL1, ISL2, ISM1, IST1, ISY1, ITCH, ITFG2, ITGA2B, ITGA3, ITGA5, ITGA6, ITGA7, ITGA9, ITGAE, ITGAL, ITGAM, ITGAV, ITGB1, ITGB1BP1, ITGB1BP2, ITGB2, ITGB3, ITGB3BP, ITGB4,
ITGB5, ITGB6, ITGB7, ITGB8, ITGBL1, ITIH5, ITM2A, ITPA, ITPK1, ITPKA, ITPKC, ITPR1, ITPR2, ITPRID1, ITPRID2, ITPRIP, ITPRIPL1, ITSN1, ITSN2, IVD, IVL, IVNS1ABP, IWS1, IYD, IZUMO1,
IZUMO2, IZUMO4, JADE1, JADE2, JAG1, JAGN1, JAK1, JAK2, JAML, JARID2, JCHAIN, JDP2, JKAMP, JMJD1C, JMJD4, JMJD6, JMJD7, JMJD8, JMY, JOSD1, JOSD2, JPH2, JPT1, JRKL, JSRP1,
JTB, JUN, JUNB, JUND, KANK1, KANK2, KANK3, KANSL1, KANSL1L, KANSL2, KANSL3, KANTR, KARS1, KASH5, KAT14, KAT5, KAT6A, KAT7, KATNA1, KATNAL2, KATNB1, KATNBL1, KATNIP, KAZALD1, KAZN,
KBTBD2, KBTBD3, KBTBD4, KBTBD6, KBTBD7, KBTBD8, KCMF1, KCNA2, KCNA6, KCNAB1, KCNAB2, KCNB1, KCNC3, KCND1, KCND2, KCNE2, KCNE3, KCNF1, KCNG1, KCNG3, KCNH1, KCNH4, KCNH8, KCNIP2, KCNJ10,
KCNJ11, KCNJ12, KCNJ16, KCNJ2, KCNJ4, KCNK1, KCNK12, KCNK5, KCNK6, KCNK9, KCNMA1, KCNMB4, KCNN2, KCNN3, KCNQ2, KCNQ5, KCNT1, KCNT2, KCTD1, KCTD10, KCTD11, KCTD12, KCTD13, KCTD15, KCTD16,
KCTD18, KCTD19, KCTD2, KCTD20, KCTD21, KCTD3, KCTD4, KCTD5, KCTD6, KCTD7, KCTD8, KCTD9, KDELR2, KDF1, KDM1A, KDM1B, KDM2A, KDM2B, KDM3A, KDM3B, KDM4A, KDM4B, KDM4C, KDM4D, KDM5A,
KDM5B, KDM5C, KDM6A, KDM6B, KDM7A, KDM8, KDSR, KEAP1, KEL, KGD4, KHDC4, KHDRBS3, KHK, KHNYN, KHSRP, KIAA0232, KIAA0319, KIAA0319L, KIAA0408, KIAA0513, KIAA0586, KIAA0753, KIAA0825, KIAA0930, KIAA1143,
KIAA1191, KIAA1217, KIAA1549L, KIAA1586, KIAA1614, KIAA1671, KIAA1958, KIAA2013, KICS2, KIDINS220, KIF11, KIF13A, KIF13B, KIF14, KIF15, KIF18A, KIF18B, KIF1B, KIF20A, KIF20B, KIF21A, KIF21B, KIF22, KIF23, KIF25,
KIF26A, KIF26B, KIF27, KIF2A, KIF2C, KIF3A, KIF3C, KIF4A, KIF5B, KIF5C, KIF6, KIF9, KIFAP3, KIFBP, KIFC1, KIFC2, KIFC3, KIN, KLC1, KLC2, KLC4, KLF11, KLF13, KLF15, KLF16,
KLF6, KLF7, KLHDC10, KLHDC3, KLHDC4, KLHDC7A, KLHDC8A, KLHDC8B, KLHDC9, KLHL11, KLHL12, KLHL14, KLHL18, KLHL20, KLHL22, KLHL23, KLHL24, KLHL27, KLHL28, KLHL3, KLHL32, KLHL35, KLHL4, KLHL41, KLHL5,
KLHL6, KLHL7, KLHL9, KLK10, KLK11, KLK12, KLK15, KLK2, KLK8, KLKB1, KLLN, KLRC2, KLRD1, KLRG1, KLRG2, KLRK1, KMO, KMT2A, KMT2B, KMT2C, KMT2D, KMT2E, KMT5A, KMT5B, KMT5C,
KNL1, KNSTRN, KNTC1, KPNA1, KPNA2, KPNA3, KPNA4, KPNA5, KPNA6, KPNA7, KPNB1, KPTN, KRABD2, KRABD3, KRABD4, KRABD5, KRAS, KRCC1, KREMEN2, KRI1, KRIT1, KRR1, KRT13, KRT15, KRT17,
KRT18, KRT19, KRT222, KRT33A, KRT7, KRT8, KRT82, KRTAP10-10, KRTAP10-12, KRTAP13-3, KRTAP19-3, KRTAP19-5, KRTAP2-3, KRTAP2-4, KRTAP20-3, KRTAP25-1, KRTAP4-4, KRTCAP2, KRTCAP3, KRTDAP, KSR1, KSR2, KTI12, KXD1, KYAT1,
L1CAM, L1TD1, L2HGDH, L3HYPDH, L3MBTL1, L3MBTL2, L3MBTL4, LACC1, LACTB, LACTB2, LAGE3, LAIR1, LAIR2, LAMA2, LAMA3, LAMA4, LAMB1, LAMB2, LAMC1, LAMC2, LAMP1, LAMP2, LAMP5, LAMTOR1, LAMTOR2,
LAMTOR3, LAMTOR4, LAMTOR5, LANCL1, LANCL2, LAP3, LAPTM4A, LAPTM4B, LARGE1, LARP1, LARP1B, LARP4, LARP4B, LARP7, LARS1, LARS2, LAS1L, LASP1, LASP1NB, LAT2, LATS1, LATS2, LAX1, LBH, LBHD1,
LBR, LBX2, LCA5, LCA5L, LCE3D, LCK, LCLAT1, LCMT1, LCMT2, LCN15, LCN8, LCOR, LCORL, LCP2, LDAF1, LDAH, LDB1, LDB2, LDHA, LDHB, LDHD, LDLR, LDLRAD4, LDLRAP1, LEFTY1,
LEKR1, LELP1, LEMD2, LEMD3, LENG8, LEO1, LEPR, LEPROT, LEPROTL1, LETM1, LETM2, LETMD1, LFNG, LGALS3BP, LGI1, LGI4, LGMN, LGR4, LGR5, LHB, LHFPL2, LHFPL3, LHFPL4, LHPP, LHX1,
LHX4, LHX6, LIAS, LIFR, LIG1, LIG3, LIG4, LILRB1, LILRB3, LILRB4, LIMA1, LIMCH1, LIMD2, LIMK2, LIMS1, LIMS2, LIN28A, LIN37, LIN52, LIN54, LIN7B, LIN7C, LINC02693, LINC02898, LINC02961,
LINC03042, LINS1, LIPE, LIPG, LIPH, LIPT1, LIPT2, LITAF, LITAFD, LIX1, LIX1L, LLGL1, LLGL2, LLPH, LMAN2, LMAN2L, LMBR1, LMBR1L, LMBRD1, LMBRD2, LMCD1, LMF1, LMF2, LMLN, LMNA,
LMNB1, LMNTD2, LMO2, LMO3, LMO4, LMO7, LMO7DN, LMTK2, LNP1, LNPEP, LNPK, LNX1, LNX2, LOC100505841, LOC112694756, LOC402624, LOC441493, LOC645967, LOC730098, LONP1, LONP2, LONRF1, LOX, LOXHD1, LOXL1,
LOXL2, LOXL3, LPAR2, LPAR4, LPAR6, LPCAT1, LPCAT2, LPCAT3, LPCAT4, LPGAT1, LPIN1, LPIN3, LPP, LPXN, LRATD2, LRBA, LRCH3, LRCH4, LRFN2, LRFN4, LRFN5, LRIF1, LRIG1, LRIG2, LRIG3,
LRP1, LRP10, LRP11, LRP12, LRP2, LRP2BP, LRP3, LRP4, LRP6, LRP8, LRPAP1, LRPPRC, LRR1, LRRC1, LRRC14, LRRC2, LRRC20, LRRC23, LRRC24, LRRC27, LRRC28, LRRC31, LRRC32, LRRC34, LRRC36,
LRRC37A, LRRC37A3, LRRC3C, LRRC4, LRRC40, LRRC41, LRRC42, LRRC43, LRRC45, LRRC46, LRRC47, LRRC49, LRRC52, LRRC56, LRRC57, LRRC58, LRRC59, LRRC61, LRRC71, LRRC73, LRRC75B, LRRC8A, LRRC8B, LRRC8D, LRRCC1,
LRRFIP2, LRRIQ1, LRRIQ3, LRRK1, LRRN1, LRRN4, LRRTM2, LRRTM3, LRSAM1, LRTOMT, LSG1, LSM1, LSM10, LSM11, LSM12, LSM14A, LSM14B, LSM2, LSM4, LSM5, LSM8, LSMEM1, LSP1, LSR, LTA4H,
LTAP1, LTB4R2, LTBP1, LTBP2, LTBP3, LTBP4, LTBR, LTK, LTN1, LTO1, LTV1, LUC7L, LUC7L2, LUC7L3, LURAP1L, LUZP1, LUZP2, LY6K, LY86, LY9, LY96, LYAR, LYL1, LYN, LYNX1,
LYPD1, LYPD5, LYPD6, LYPLA1, LYPLA2, LYPLAL1, LYRM1, LYRM2, LYRM4, LYRM7, LYSET, LYSMD1, LYSMD3, LYSMD4, LYST, LYVE1, LYZL4, LYZL6, LZIC, LZTFL1, LZTR1, LZTS3, M6PR, MAB21L2, MACC1,
MACF1, MACIR, MACO1, MACROD1, MACROH2A1, MACROH2A2, MAD1L1, MAD2L1, MAD2L1BP, MAD2L2, MADD, MAEA, MAF, MAF1, MAFF, MAFK, MAGEA12, MAGEB2, MAGEF1, MAGI1, MAGIX, MAGOH, MAGOHB, MAGT1, MAIP1,
MAK, MAK16, MAL2, MALL, MALSU1, MALT1, MAMDC2, MAMDC4, MAML1, MAML2, MAMLD1, MAN1A1, MAN1A2, MAN1B1, MAN2A1, MAN2A2, MAN2C1, MANBA, MANBAL, MANF, MAOA, MAP1B, MAP1LC3A, MAP1LC3B, MAP1S,
MAP2, MAP2K1, MAP2K2, MAP2K5, MAP2K6, MAP2K7, MAP3K1, MAP3K10, MAP3K11, MAP3K12, MAP3K13, MAP3K14, MAP3K2, MAP3K20, MAP3K21, MAP3K3, MAP3K5, MAP3K7, MAP3K8, MAP3K9, MAP4, MAP4K1, MAP4K2, MAP4K5, MAP6D1,
MAP7, MAP7D1, MAP9, MAPDA, MAPK1, MAPK10, MAPK14, MAPK1IP1L, MAPK3, MAPK6, MAPK7, MAPK8, MAPK8IP1, MAPK8IP2, MAPK8IP3, MAPK9, MAPKAP1, MAPKAPK3, MAPKAPK5, MAPKBP1, MAPRE1, MAPRE2, MAPT, MARCHF1, MARCHF10,
MARCHF3, MARCHF4, MARCHF5, MARCHF6, MARCHF7, MARCHF8, MARCHF9, MARCKS, MARF1, MARK2, MARK3, MARK4, MARS1, MARS2, MARVELD1, MARVELD2, MARVELD3, MASP1, MASP2, MAST1, MAST2, MAST3, MAST4, MASTL, MAT2A,
MAT2B, MATCAP1, MATCAP2, MATK, MATN2, MATR3, MAU2, MAX, MAZ, MB21D2, MBD1, MBD2, MBD3, MBD4, MBD5, MBD6, MBIP, MBLAC2, MBNL1, MBOAT1, MBOAT7, MBP, MBTD1, MBTPS1, MBTPS2,
MC1R, MCAM, MCAT, MCC, MCCC1, MCCC2, MCEE, MCF2L, MCF2L2, MCFD2, MCL1, MCM10, MCM2, MCM3, MCM3AP, MCM4, MCM5, MCM6, MCM7, MCM8, MCM9, MCMBP, MCMDC2, MCOLN1, MCPH1,
MCRIP1, MCRIP2, MCRS1, MCTP1, MCTP2, MCU, MCUB, MDC1, MDFI, MDFIC, MDH1, MDH1B, MDH2, MDK, MDM2, MDM4, MDN1, MDP1, ME2, MEA1, MEAF6, MEAK7, MECOM, MECR, MED1,
MED10, MED11, MED12, MED12L, MED13, MED13L, MED14, MED15, MED16, MED17, MED18, MED19, MED20, MED21, MED22, MED23, MED24, MED25, MED26, MED27, MED28, MED29, MED30, MED31, MED4,
MED6, MED8, MEF2A, MEF2B, MEF2C, MEF2D, MEGF10, MEGF11, MEGF8, MEGF9, MEI1, MEIOB, MEIOC, MEIS1, MEIS2, MELTF, MEMO1, MEN1, MEOX1, MEOX2, MEPCE, MESD, MEST, MET, METAP1,
METAP2, METTL1, METTL13, METTL14, METTL15, METTL16, METTL17, METTL18, METTL21A, METTL22, METTL23, METTL25, METTL25B, METTL26, METTL2A, METTL2B, METTL3, METTL4, METTL6, METTL8, METTL9, MEX3A, MEX3B, MEX3C, MFAP1,
MFAP3, MFAP3L, MFF, MFGE8, MFHAS1, MFN1, MFN2, MFSD1, MFSD11, MFSD12, MFSD2A, MFSD6, MFSD6L, MGA, MGARP, MGAT1, MGAT2, MGAT4B, MGAT4C, MGAT5, MGAT5B, MGLL, MGME1, MGMT, MGP,
MGRN1, MGST1, MGST2, MGST3, MIA2, MIA3, MIB1, MICAL2, MICAL3, MICALL1, MICALL2, MICB, MICOS10, MICOS10-NBL1, MICOS13, MICU1, MICU2, MICU3, MID1IP1, MIDEAS, MIDN, MIEF1, MIEF2, MIER1, MIF,
MIF4GD, MIGA1, MIGA2, MIIP, MILR1, MIMS1, MINDY1, MINDY2, MIOS, MIPEP, MIPOL1, MIR1915HG, MIR9-1HG, MIS12, MIS18A, MIS18BP1, MISFA, MISP3, MITD1, MITF, MIX23, MKKS, MKLN1, MKNK1, MKNK2,
MKRN1, MKRN2, MKRN2OS, MKS1, MKX, MLEC, MLF1, MLF2, MLH1, MLH3, MLLT10, MLLT11, MLLT3, MLLT6, MLNR, MLST8, MLX, MLXIP, MLXIPL, MMAB, MMACHC, MMADHC, MMP10, MMP11, MMP15,
MMP16, MMP19, MMP2, MMP24OS, MMS19, MMS22L, MMUT, MNAT1, MND1, MNDA, MNMIP1, MNS1, MNT, MOAP1, MOB1A, MOB1B, MOB3A, MOB4, MOCS2, MOCS3, MOG, MOGAT2, MOGAT3, MOGS, MON1A,
MON1B, MON2, MORC1, MORC2, MORC3, MORF4L1, MORF4L2, MORN1, MORN2, MORN3, MORN5, MOSPD3, MOV10, MOV10L1, MPC2, MPDU1, MPEG1, MPG, MPHOSPH10, MPHOSPH6, MPHOSPH9, MPI, MPIG6B, MPLKIP, MPND,
MPO, MPP2, MPP7, MPRIP, MPV17, MPV17L2, MPZL1, MPZL3, MRC2, MRE11, MRFAP1, MRFAP1L1, MRGPRF, MRI1, MRM1, MRM2, MRM3, MRNIP, MROH1, MROH2A, MRPL1, MRPL10, MRPL11, MRPL12, MRPL13,
MRPL15, MRPL16, MRPL17, MRPL18, MRPL19, MRPL2, MRPL20, MRPL21, MRPL22, MRPL24, MRPL27, MRPL28, MRPL3, MRPL30, MRPL32, MRPL33, MRPL34, MRPL35, MRPL36, MRPL37, MRPL38, MRPL39, MRPL4, MRPL40, MRPL42,
MRPL44, MRPL45, MRPL46, MRPL47, MRPL48, MRPL49, MRPL50, MRPL51, MRPL52, MRPL53, MRPL54, MRPL55, MRPL57, MRPL58, MRPL9, MRPS10, MRPS11, MRPS12, MRPS14, MRPS15, MRPS17, MRPS18A, MRPS18B, MRPS18C, MRPS2

Transcription factor: ATF2 (activating transcription factor 2)
